Gene set: aging variant
Species: Caenorhabditis elegans
Database: WormEnrichr library Phenotype AutoRIF
Set type: genes linked to the term through PubMed papers that mention both

Genes (9):
spr-3, sip-1, pot-2, mtl-1, daf-16, daf-2, prx-5, sod-3, glp-1
